GO term: alkylbase DNA N-glycosylase activity
Species: Arabidopsis thaliana
Database: Gene Ontology annotations
Description: Catalysis of the reaction: DNA with alkylated base + H2O = DNA with abasic site + alkylated base. This reaction is the hydrolysis of DNA by cleavage of the N-C1' glycosidic bond between the target damaged DNA base and the deoxyribose sugar to remove an alkylated base, leaving an apyrimidinic or apurinic site.
Identifier: GO:0003905
Synonyms: alkylbase DNA glycosidase activity; DNA-3-methyladenine glycosidase II activity
Parent terms: is a DNA N-glycosylase activity
Child terms with annotated genes: DNA-3-methylbase glycosylase activity (9); DNA-7-methylguanine glycosylase activity (2)
Aspect: molecular function
Evidence codes: IBA biological aspect of ancestor; IEA electronic annotation

Genes annotated directly (1):
- AT3G12040 (DNA-3-methyladenine glycosylase (MAG)): enables, IEA; IBA

Further genes annotated to more specific terms (9):
AT1G13635, AT1G15970, AT1G75090, AT1G75230, AT1G80850, AT3G12710, AT3G50880, AT5G44680, AT5G57970
